# TAL1 (TAL bHLH transcription factor 1, erythroid differentiation factor)

Organism: Homo sapiens
Source: ChEA3 tissue library, colon
Content: genes co-expressed with the factor in samples of this tissue

Co-expressed genes (300):
KLHL4, TIE1, CYP2AC1P, RHOJ, DIPK2B, MYCT1, ART4, PIEZO2, FLT4, AFAP1L1, TM4SF18, FGD5, TIPE3, CDH5, KDR, ECSCR, ERG, PEAR1, ZNF521, ROBO4, SHE, P4HA3, GNG11, PECAM1, EFEMP1,
THSD1, TBX1, GIPC3, SLC30A3, TMEM235, NRG3, LRRC70, PDE2A, LDB2, PLXND1, HCRTR1, RELN, GPRC5B, ANKRD55, GIMAP8, CASP12, TGFBR2, RPL13AP5, PLSCR4, TDRD10, PPM1F, BMP6, RPS6KA2, TCF7L1, ABCA4,
PRCP, TSPAN18, FBXL7, CDH13, COL4A2, CSGALNACT1, S1PR1, MMRN1, GRAP, SELENON, CAVIN2, PODXL, ITGB3, MOV10L1, TSPAN14, TCF4, SPHK1, ANGPT2, HECW2, BMX, CYB5R3, EXOC3L1, NID1, PARVB, NTAN1,
COL4A1, EXOC6, CALCRL, KCNIP1, PLA2G4C, ESM1, SNCA, ADGRL4, PDGFB, BCL6B, PCDH12, ZDHHC14, VWFP1, MYLK2, RASIP1, GRAPL, HMGN2P15, LAMP3, LAMA4, HNRNPUP1, LRRC32, IL6ST, SEC14L1, TLL1, SHROOM4,
GJA1, FLI1, ARHGEF15, LEPR, KCTD12, PDPN, ENG, CARD6, QRFPR, TEK, HSPG2, EGFL7, VWF, CLEC4M, GBGT1, MRGPRX4, RP11-599J14.2, NTN4, ARAP3, FLRT2, HYAL2, RASGRF2, SIRPA, VIM, DIPK1B,
FAR2P2, THBS1, RP11-322E11.6, AC255361.1, CDK2AP2P2, FAM124B, PROX1, FOXC2, ST6GALNAC3, RP11-693N9.2, AC073621.2, ABLIM3, GNAI2, TIPE1, NRN1, HHIP, MRPL50P2, ADGRF5, RP11-1012A1.7, ELAPOR2, NHSL2, OPN1LW, AC112198.1, DOCK6, ECE1,
MYH10, SEMA3G, ENTREP1, DYSF, A4GALT, RP11-382A20.3, NRP2, PPP1R16B, CYP26C1, ANKRD1, MID2, TNFSF18, FTH1P15, BEND3P2, FZD4, OTOF, NALCN, TFPI, FRMD4A, CRIM1, CNTNAP1, OR1L8, EPAS1, TMOD2, RASGRP3,
PREX2, PAPLN, SULT1C4, CCDC188, PKHD1L1, TNFAIP1, LRRC8C, ARHGAP31, GLRB, DOCK9, ALPK3, KIF17, HOXD9, ZNF541, CLEC14A, VWCE, MFNG, HTR1B, TMEM255B, GARRE1, INKA1, ITPRIP, SCN1B, ALDH1A1, MARK4,
HOMER3, PXDN, SHC1, HEY1, ADCY4, CH17-296N19.1, AC004837.3, GPR4, SASH1, SLC38A7, HERC2P3, MPDZ, FMNL3, ITGA5, TRPV4, RP11-435F17.3, ANKRD33, UAP1L1, RP11-748H22.1, LAMB2, ADGRF5P2, RP11-51F16.8, CNTNAP3P2, EDN1, CNN3,
ARMCX2, DNAJC5G, SMCO3, NDRG4, SOX18, CETP, KANK3, SCARF1, ELK3, CCM2L, TEAD2, BCAT1, GIMAP5, RIMKLB, SOX7, ICAM2, RGS3, GRB10, GIMAP6, CD34, ISY1-RAB43, RP11-82H13.2, ARRB1, GALNT18, RIPOR1,
RHAG, PRKCH, MSN, ARHGEF28, CNTNAP3, STARD8, USHBP1, WSB1, PCDHGB7, PXDC1, TGFB1, EHD2, DOCK4, KLHL3, HHEX, TXNDC5, L3MBTL3, SYNPO, CTD-3148I10.9, EMCN, MRC1, PSG8, APLP2, MAST4, RP11-101E5.7,
COX6A1P2, HERC2P2, SRPX, PIP5K1C, DCHS1, RP11-740N7.4, PCDHGA9, EDNRB, ITGA10, FBXO39, SEPTIN5, SH3TC1, EFNA5, NFATC1, HMGN2P3, TMEM109, MCTP1, DNAJB4, WWTR1, SDC3, PRR29, RAB11FIP5, MSMP, LDOC1, NUAK1
